Organism: Drosophila melanogaster
Source: Alliance of Genome Resources curated wild-type expression

Genes expressed here (26):
- CG9514 (uncharacterized protein): (embryonic stage 6, RNA in situ); (embryonic stage 5, RNA in situ); 1 more
- CG1663 (uncharacterized protein): (embryonic stage 4, RNA in situ); (embryonic stage 5, RNA in situ); 1 more
- hry (hairy): (embryonic stage 6, RNA in situ); (embryonic stage 5, RNA in situ); 1 more
- LManII (Lysosomal alpha-mannosidase II): (embryonic stage 4, RNA in situ); (embryonic stage 5, RNA in situ); 1 more
- Ppa (Partner of paired): (embryonic stage 5, RNA in situ); (embryonic stage 6, RNA in situ); 1 more
- Lac (Lachesin): (embryonic stage 5, RNA in situ); (embryonic stage 4, RNA in situ); 1 more
- fz2 (frizzled 2): (embryonic stage 5, RNA in situ); (embryonic stage 6, RNA in situ); 1 more
- shn (schnurri): (embryonic stage 4, RNA in situ); (embryonic stage 5, RNA in situ); 1 more
- Mkp3 (Mitogen-activated protein kinase phosphatase 3): (embryonic stage 6, RNA in situ); (embryonic stage 4, RNA in situ); 1 more
- CG13653 (uncharacterized protein): (embryonic stage 5, RNA in situ); (embryonic stage 6, RNA in situ); 1 more
- Optix (optix): (embryonic stage 6, RNA in situ); (embryonic stage 4, RNA in situ); 1 more
- CG8001 (uncharacterized protein): (embryonic stage 5, RNA in situ); (embryonic stage 4, RNA in situ); 1 more
- btd (buttonhead): (embryonic stage 4, RNA in situ); (embryonic stage 5, RNA in situ); 1 more
- grnd (grindelwald): (embryonic stage 4, RNA in situ); (embryonic stage 6, RNA in situ); 1 more
- tup (tailup): (embryonic stage 6, RNA in situ); (embryonic stage 4, RNA in situ); 1 more
- kni (knirps): (embryonic stage 6, RNA in situ); (embryonic stage 4, RNA in situ); 1 more
- Blimp-1 (Blimp-1): (embryonic stage 4, RNA in situ); (embryonic stage 6, RNA in situ); 1 more
- Meltrin (meltrin): (embryonic stage 6, RNA in situ); (embryonic stage 4, RNA in situ); 1 more
- croc (crocodile): (embryonic stage 4, RNA in situ); (embryonic stage 6, RNA in situ); 1 more
- cnc (cap-n-collar): (embryonic stage 6, RNA in situ); (embryonic stage 4, RNA in situ); 1 more
- hbn (homeobrain): (embryonic stage 4, RNA in situ); (embryonic stage 5, RNA in situ); 1 more
- sala (spalt-adjacent): (embryonic stage 4, RNA in situ); (embryonic stage 6, RNA in situ); 1 more
- Shrm (Shroom): (embryonic stage 4, RNA in situ); (embryonic stage 5, RNA in situ); 1 more
- CG13868 (uncharacterized protein): (embryonic stage 4, RNA in situ); (embryonic stage 6, RNA in situ); 1 more
- CG43394 (uncharacterized protein): (embryonic stage 6, RNA in situ); (embryonic stage 4, RNA in situ); 1 more
- nub (nubbin): (embryonic stage 4, RNA in situ); (embryonic stage 5, RNA in situ); 1 more

Structure: clypeo-labral anlage in statu nascendi
Anlage in statu nascendi that will give rise to the clypeo-labral anlage.
Identifier: FBbt:00000094
Parent terms: is a anlage in statu nascendi; part of anterior ectoderm anlage
